testicular fusome organization
Drosophila melanogaster, Gene Ontology annotations

A process that is carried out at the cellular level which results in the assembly, arrangement of constituent parts, or disassembly of the fusome of testicular cells, an organelle derived from the spectrosome.

Identifier: GO:0030724
Synonyms: testicular fusome organisation
Parent terms: is a fusome organization; part of spermatogenesis
Aspect: biological process
Evidence codes: IMP mutant phenotype

Genes annotated directly (1):
- hts (hu li tai shao): involved in, IMP PMID:15993631
